Organism: Homo sapiens
Source: Enrichr library PFOCR Pathways 2023
Set type: genes read from a pathway figure of a published paper
Resource: https://pfocr.wikipathways.org/

Genes (12):
ABCB1 ABCB1A CES1 CES1D CYP1A2 CYP2B10 CYP2B6 CYP2C19 CYP2C65 CYP2C66 CYP2C9 CYP3A4

Gene set: PMC8036376 F1
Study: PMC8036376
